regulation of postsynaptic density assembly
Danio rerio, Gene Ontology annotations

Any process that modulates the frequency, rate or extent of postsynaptic density assembly, the aggregation, arrangement and bonding together of a set of components to form a postsynaptic density.

Identifier: GO:0099151
Parent terms: is a regulation of postsynaptic specialization assembly; is a regulation of excitatory synapse assembly; is a regulation of postsynaptic density organization
Regulates: regulates postsynaptic density assembly
Aspect: biological process
Evidence codes: IBA biological aspect of ancestor

Genes annotated directly (2):
- lrrc4ba (leucine rich repeat containing 4Ba): involved in, IBA
- lrrc4bb (leucine rich repeat containing 4Bb): involved in, IBA
